abnormal T cell number
Mus musculus, Mouse Genome Informatics, Mammalian Phenotype annotations of single-gene genotypes

deviation from the normal count of T cells

Identifier: MP:0006387
Synonyms: abnormal T lymphocyte number; abnormal T-cell number
Parent terms: is a abnormal lymphocyte cell number; is a abnormal T cell morphology
Child terms with annotated genes: abnormal T cell subpopulation ratio (35); abnormal regulatory T cell number (107); increased T cell number (470); decreased T cell number (569); abnormal memory T cell number (160); abnormal gamma-delta T cell number (72); abnormal intraepithelial T cell number (20); abnormal alpha-beta T cell number (537); abnormal CD5-positive T cell number (3); abnormal effector T cell number (209)
Further genes annotated only to more specific terms: 798

Genes whose perturbation gives this phenotype (28):
- Ighm (immunoglobulin heavy constant mu): Ighm<tm1Cgn>/Ighm<tm1Cgn> PMID:12516557
- 5730403I07Rik (RIKEN cDNA 5730403I07 gene): 5730403I07Rik<em8Gpt>/5730403I07Rik<em8Gpt> PMID:36038289
- Hax1 (HCLS1 associated X-1): Hax1<tm1.1Gach>/Hax1<tm1.1Gach> PMID:20865787
- Igh-J (immunoglobulin heavy chain, joining region): Igh-J<tm1Jkbv>/Igh-J<tm1Jkbv> PMID:12634786
- Jak3 (Janus kinase 3): Jak3<tm1Tks>/Jak3<tm1Tks> PMID:8777722
- Apoe (apolipoprotein E): Apoe<tm1Unc>/Apoe<tm1Unc> PMID:9541503
- Npy1r (neuropeptide Y receptor Y1): Npy1r<tm1.1Wpg>/Npy1r<tm1.1Wpg> PMID:16330815
- Dennd1b (DENN domain containing 1B): Dennd1b<tm1.2Achn>/Dennd1b<tm1.2Achn> PMID:26774822
- Rpl22 (ribosomal protein L22): Rpl22<Gt(GST000137)Lex>/Rpl22<Gt(GST000137)Lex> PMID:17555992
- Spi1 (Spi-1 proto-oncogene): Spi1<tm1Ram>/Spi1<tm1Ram> PMID:8896458
- Vav1 (vav guanine nucleotide exchange factor 1): Vav1<tm2Bbd>/Vav1<tm2Bbd> PMID:9601639; Vav1<tm4Tyb>/Vav1<tm4Tyb> PMID:20009105; Vav1<tm1Tyb>/Vav1<tm1Tyb> PMID:20009105
- Irf1 (interferon regulatory factor 1): Irf1<tm1Mak>/Irf1<tm1Mak> PMID:8402903
- Vdr (vitamin D (1,25-dihydroxyvitamin D3) receptor): Vdr<tm1Ska>/Vdr<tm1Ska> PMID:17959935
- Rabl3 (RAB, member RAS oncogene family-like 3): Rabl3<xm>/Rabl3<xm> PMID:32220963
- Gata3 (GATA binding protein 3): Gata3<tm2Jeng>/Gata3<tm2Jeng> PMID:19934022
- Cd3e (CD3 antigen, epsilon polypeptide): Cd3e<tm1.1Geno>/Cd3e<tm1.1Geno> PMID:23267019
- Cyld (CYLD lysine 63 deubiquitinase): Cyld<tm1Scs>/Cyld<tm1Scs> PMID:16501569
- Ptpn22 (protein tyrosine phosphatase, non-receptor type 22 (lymphoid)): Ptpn22<tm1.1Draw>/Ptpn22<+> PMID:23619366
- Nfkbia (nuclear factor of kappa light polypeptide gene enhancer in B cells inhibitor, alpha): Nfkbia<tm1.1Pjc>/Nfkbia<tm1.1Pjc> PMID:20696914
- Abl1 (Abl proto-oncogene 1, non-receptor tyrosine kinase): Abl1<m1>/Abl1<m1> PMID:2065353
- Syk (spleen tyrosine kinase): Syk<tm1Tyb>/Syk<tm1Tyb> PMID:7477352
- Prkdc (protein kinase, DNA activated, catalytic polypeptide): Prkdc<tm1Get>/Prkdc<tm1Get> PMID:9768755
- H2 (histocompatibility-2, MHC): H2<dlAb1-Ea>/H2<dlAb1-Ea> PMID:10468609
- Mr1 (major histocompatibility complex, class I-related): Mr1<tm1Gfn>/Mr1<tm1Gfn> PMID:12634786
- B2m (beta-2 microglobulin): B2m<tm1Unc>/B2m<tm1Unc> PMID:12634786
- Gphr (golgi pH regulator): Gpr89<ex>/Gpr89<ex> PMID:32220963
- Nfkb2 (nuclear factor of kappa light polypeptide gene enhancer in B cells 2, p49/p100): Nfkb2<tm1Brv>/Nfkb2<tm1Brv> PMID:9314550
- Klf13 (Kruppel-like transcription factor 13): Klf13<tm1Kren>/Klf13<tm1Kren> PMID:17442931
